Organism: Danio rerio
Source: ZFIN single-gene phenotypes, by affected structure or process (part 4 of 4)
Aspect: zebrafish anatomy
Further genes annotated only to more specific terms: 597

Genes whose perturbation gives this phenotype, continued:
- ttll6: (morphology) WT + MO2-ttll6 ZDB-PUB-120117-22; (curved) WT + MO2-ttll6 ZDB-PUB-120117-22
- bub: (degenerate) bub<m450/m450> (AB) ZDB-PUB-970210-18; (curved ventral) bub<m450/m450> (AB) ZDB-PUB-970210-18
- mif: (curved ventral) WT + MO3-mif ZDB-PUB-071219-3
- cyp26a1: (structure) WT + MO1-cyp26a1 ZDB-PUB-061116-11
- larp6a: (absent) larp6a<kg139/kg139> (AB) ZDB-PUB-200216-3
- usp20 (ubiquitin specific peptidase 20): (curled) WT + MO1-usp20 ZDB-PUB-100105-30; (necrotic) WT + MO1-usp20 ZDB-PUB-100105-30
- msx1b: (decreased length) AB + MO4-msx1b ZDB-PUB-060501-3; (wholly ventralized) AB + MO4-msx1b ZDB-PUB-060501-3
- vangl2: (truncated) vangl2<m209/m209> ZDB-PUB-070912-10; (quality) vangl2<m144> (AB) ZDB-PUB-060503-2; (curved dorsal) vangl2<hsc170Tg/hsc170Tg>; hsc105bTg/+; hsc185Tg/+ (TU) ZDB-PUB-220925-2; 13 more
- grk3: (coiled) AB + MO2-grk3 ZDB-PUB-090616-35
- ptgs1: (curved ventral) WT + MO1-ptgs1 ZDB-PUB-140901-1
- styxl2: (curved dorsal) styxl2<y241Et/y241Et> (TL) ZDB-PUB-131204-8
- ban: (curved) ban<tf221/tf221> ZDB-PUB-060503-2
- cdx4: (deformed) WT + MO3-cdx4 ZDB-PUB-090929-8; (has fewer parts of type somite) WT + MO1-cdx4 ZDB-PUB-050215-7; (decreased size) WT + MO1-cdx4 ZDB-PUB-050215-7; 8 more
- smc5: (apoptotic process increased process quality) smc5<rj51/rj51> ZDB-PUB-230112-1
- atp6v1e1b (ATPase H+ transporting V1 subunit E1b): (decreased pigmentation) atp6v1e1b<hi577aTg/hi577aTg> ZDB-PUB-040708-1
- ddx6: (curved) WIK + MO1-ddx6 ZDB-PUB-160805-3
- ufm1: (curved) WT + CRISPR1-ufm1 ZDB-PUB-220303-31
- col11a1b: (curved) AB + MO1-col11a1b ZDB-PUB-200904-1
- unm_tft93: (curved) unm_tft93<tft93/tft93> (AB) ZDB-PUB-110119-23
- taf3 (TAF3 RNA polymerase II, TATA box binding protein (TBP)-associated facto): (deformed) WT + MO1-taf3 ZDB-PUB-090929-8
- marcksb: (decreased length) WT + MO1-marcksb ZDB-PUB-110803-56; (decreased length) WT + MO2-marcksb ZDB-PUB-110803-56; (curved) WT + MO1-marcksb ZDB-PUB-110803-56; 1 more
- msx1a: (wholly ventralized) AB + MO1-msx1a ZDB-PUB-060501-3
- unm_th242b: (quality) unm_th242b<th242b> ZDB-PUB-060503-2
- neb: (decreased thickness) neb<hu2849/hu2849> (AB) ZDB-PUB-120105-28; (bent) neb<hu2849/hu2849> (AB) ZDB-PUB-120105-28; (edematous) neb<hu2849/hu2849> (AB) ZDB-PUB-120105-28
- unm_m737: (curved dorsal) unm_m737<m737> (AB) ZDB-PUB-970210-3
- rapsn: (movement quality) rapsn<tq265/tq265> ZDB-PUB-970210-34; (movement quality) rapsn<th26/th26> ZDB-PUB-970210-34; (movement quality) rapsn<tm335/tm335> ZDB-PUB-970210-34
- pla2g6: (curled) TL + MO1-pla2g6 + MO4-tp53 ZDB-PUB-180119-5
- hkn: (curved) hkn<ta211/ta211> ZDB-PUB-060503-2; (curved ventral) hkn<ta211/ta211> ZDB-PUB-970210-11
- ssw: (morphology) ssw<m762/m762> (AB) ZDB-PUB-970210-18
- adar: (deformed) AB + MO3-adar ZDB-PUB-220922-9
- odad3: (curved) odad3<ts272> ZDB-PUB-060503-2; (curved ventral) odad3<ts272/ts272> ZDB-PUB-160611-5; (curved ventral) WT + MO1-odad3 ZDB-PUB-160611-5; 1 more
- yug: (curved) yug<tc1/tc1> ZDB-PUB-060503-2
- bmp7a: (has extra parts of type notochord) bmp7a<ty68a/ty68a> ZDB-PUB-110603-16; (has extra parts of type tail bud) bmp7a<ty68a/ty68a> ZDB-PUB-110603-16; (aplastic) WT + MO1-bmp7a ZDB-PUB-040216-28; 2 more
- ift54: (curved) traf3ip1<tp49d> ZDB-PUB-060503-2; (curved ventral) WT + MO1-traf3ip1 ZDB-PUB-080331-1; (curved ventral) traf3ip1<tp49d/tp49d> ZDB-PUB-970210-25; 1 more
- unm_m439: (curved ventral) unm_m439<m439> (AB) ZDB-PUB-970210-3
- sdccag8 (SHH signaling and ciliogenesis regulator sdccag8): (decreased length) WT + MO2-sdccag8 ZDB-PUB-100929-19; (increased width) WT + MO1-sdccag8 ZDB-PUB-100929-19; (decreased length) WT + MO1-sdccag8 ZDB-PUB-100929-19; 1 more
- tmprss4a: (disorganized) WT + MO1-tmprss4a ZDB-PUB-110613-35
- bcl11aa (BCL11 transcription factor A a): (decreased size) AB + MO2-bcl11aa + MO4-tp53 ZDB-PUB-161007-22
- foxe1: (curved dorsal) WT + MO1-foxe1 ZDB-PUB-090616-16; (curved dorsal) WT + MO2-foxe1 ZDB-PUB-090616-16
- dnah9: (curved) AB + MO4-dnah9 ZDB-PUB-220121-11
- vic: (curved) vic<tg211c/tg211c> ZDB-PUB-060503-2; (curved lateral) vic<tg211c/tg211c> ZDB-PUB-970210-11
- uba2: (curved ventral) uba2<nni101/nni101> (AB/TL) ZDB-PUB-210528-4
- roc: (movement quality) roc<tc239d/tc239d> ZDB-PUB-970210-34
- cdh1 (cadherin 1, type 1, E-cadherin (epithelial)): (quality) cdh1<tm94/tm94> ZDB-PUB-060503-2
- crk: (bent) TU + CRISPR1-crk + CRISPR2-crk + CRISPR3-crk + CRISPR4-crk ZDB-PUB-200615-13
- psenen: (decreased length) WT + MO1-psenen ZDB-PUB-060210-19
- popdc1: (decreased length) WT + MO2-popdc1 ZDB-PUB-121010-19; (decreased length) WT + MO1-popdc1 ZDB-PUB-121010-19; (muscle structure) popdc1<icl1/icl1> (AB) ZDB-PUB-151208-1
- josd2: (curled) AB + MO1-josd2 ZDB-PUB-100105-30
- rhoab: (morphology) WT + MO1-rhoab ZDB-PUB-050718-9; (decreased length) WT + MO1-rhoab ZDB-PUB-050718-9; (decreased length) WT + MO2-rhoab ZDB-PUB-050718-9
- myh9a (myosin, heavy chain 9a, non-muscle): (curved) AB + MO3-myh9a ZDB-PUB-141203-64
- vap: (decreased length) y1Tg + MO2-vap ZDB-PUB-120419-1; (bent) y1Tg + MO2-vap ZDB-PUB-120419-1
- unm_m502: (quality) unm_m502<m502> (AB) ZDB-PUB-060503-2; (curved) unm_m502<m502> (AB) ZDB-PUB-970210-3
- dmd (dystrophin): (taurine increased amount) dmd<pc2/pc2> ZDB-PUB-230226-74; (decreased length) WT + MO7-dmd ZDB-PUB-150529-2; (kinked) WT + MO7-dmd ZDB-PUB-150529-2
- sspo: (curved ventral) sspo<icm15/icm15> ZDB-PUB-180731-1; (curved ventral) sspo<icm13/icm13> ZDB-PUB-180731-1; (curved) sspo<icm13/icm13> ZDB-PUB-200516-4; 1 more
- tollip: (curved) AB/TL + MO3-tollip ZDB-PUB-220506-4
- nphs1: (curved dorsal) WT + MO1-nphs1 ZDB-PUB-090601-5
- disc1: (curved dorsal) WT + MO1-disc1 ZDB-PUB-081114-9; (bent) disc1<fh291/fh291> (AB) ZDB-PUB-110901-1; (bent) WT + MO5-disc1 ZDB-PUB-110901-1; 1 more
- invs: (curved ventral) WT + MO1-invs ZDB-PUB-160226-23; (curved) WT + MO2-invs ZDB-PUB-120628-4
- foxd5: (truncated) WT + MO1-foxd5 ZDB-PUB-091023-32
- nr3c1: (kinked) WT + MO2-nr3c1 ZDB-PUB-110317-12
- smg7 (SMG7 nonsense mediated mRNA decay factor): (bent) TU + MO1-smg7 ZDB-PUB-090511-1
- acvr1l: (decreased length) acvr1l<m100/m100> (AB) ZDB-PUB-970210-6; (truncated) WT + MO2-acvr1l ZDB-PUB-010306-5; (somite increased width) acvr1l<tm110b/tm110b> (TU) ZDB-PUB-970210-7
- chrd: (folded) chrd<m52/m52> (AB) ZDB-PUB-970210-6; (increased size) chrd<tm84/tm84> ZDB-PUB-970210-8; (truncated) chrd<m52/m52> (AB) ZDB-PUB-970210-6; 16 more
- gdpd3a: (shape) WT + MO1-gdpd3a ZDB-PUB-120510-20; (decreased length) WT + MO1-gdpd3a ZDB-PUB-120510-20
- gnl3: (apoptotic) gnl3<hu3259/hu3259> ZDB-PUB-131218-11
- stk25a: (decreased length) WT + MO2-stk25a ZDB-PUB-120105-82; (curved) WT + MO2-stk25a ZDB-PUB-120105-82
- katnip: (curved) WT + MO1-katnip ZDB-PUB-160602-19; (curved) WT + MO2-katnip ZDB-PUB-160602-19
- rhag: (curved) WT + MO1-rhag ZDB-PUB-090318-12
- eaf1: (decreased length) AB + MO1-eaf1 ZDB-PUB-090424-17
- twist2: (morphology) zf13Tg + MO2-twist2 ZDB-PUB-200423-7; (curved) twist2<zf3421/zf3421> (AB) ZDB-PUB-201208-19
- hsp90aa1.1: (decreased length) WT + MO3-hsp90aa1.1 ZDB-PUB-081203-33
- npc2.1: (curved dorsal) npc2.1<y536/y536> (EKW) ZDB-PUB-210317-6; (curved lateral) npc2.1<y536/y536> (EKW) ZDB-PUB-210317-6; (curved ventral) npc2.1<y536/y536> (EKW) ZDB-PUB-210317-6; 1 more
- cfap276: (increased curvature) AB + CRISPR1-si:ch211-163l21.7 + CRISPR2-si:ch211-163l21.7 + CRISPR3-si:ch211-163l21.7 ZDB-PUB-221220-6
- lin28ab: (decreased length) AB + MO3-lin28ab ZDB-PUB-140429-12
- ift88: (curved ventral) ift88<tz288/tz288> ZDB-PUB-080527-11; (curved ventral) WT + MO3-ift88 ZDB-PUB-080527-11; (curved ventral) ift88<tz288/tz288> ZDB-PUB-221220-6; 2 more
- jey: (quality) jey<cm15> ZDB-PUB-060503-2
- ctnnd1: (decreased length) WT + MO3-ctnnd1 ZDB-PUB-120823-4; (shortened) WIK/AB + MO3-ctnnd1 ZDB-PUB-220824-30; (decreased length) WIK/AB + MO3-ctnnd1 ZDB-PUB-220622-14
- smyhc1: (curved dorsal) smyhc1<stl584/+> ZDB-PUB-201006-8; (kinked) smyhc1<stl584/+> ZDB-PUB-201006-8; (kinked) smyhc1<stl584/+>; smyhc1<stl582/+> ZDB-PUB-201006-8; 3 more
- ezrb: (curved ventral) TU + MO2-ezrb ZDB-PUB-160713-11
- col2a1a: (curved ventral) WT + MO2-col2a1a ZDB-PUB-100330-18
- arc: (quality) arc<a3> (AB) ZDB-PUB-060503-2
- clp1: (curved dorsal) clp1<amc1/amc1> ZDB-PUB-140513-86
- pkd1a: (kinked) WT + MO1-pkd1a ZDB-PUB-130610-74; (curved dorsal) WT + MO1-pkd1a ZDB-PUB-100330-18
- abhd12: (curved dorsal) WT + MO2-abhd12 ZDB-PUB-161129-6
- unm_tc227c: (structure) unm_tc227c<tc227c> ZDB-PUB-060503-2
- b9d2: (curved ventral) b9d2<uab17/uab17> (AB) ZDB-PUB-221220-6
- grk5l: (curled) WT + MO1-grk5l ZDB-PUB-130904-35
- slc8a4a: (curved) TU + MO1-slc8a4a + MO4-tp53 ZDB-PUB-121102-40; (curved) TU + MO1-slc8a4a ZDB-PUB-121102-40
- pomgnt2: (increased thickness) WT + MO1-pomgnt2 ZDB-PUB-120927-4; (bent) WT + MO1-pomgnt2 ZDB-PUB-120927-4
- cyld: (curled) AB + MO1-cyld ZDB-PUB-100105-30
- top2a: (curved ventral) AB + MO1-top2a ZDB-PUB-090424-16; (curved dorsal) top2a<hi3635Tg/hi3635Tg> ZDB-PUB-111129-29; (curved ventral) top2a<cz4/cz4> (AB) ZDB-PUB-090424-16; 3 more
- los: (yolk larval melanophore stripe has fewer parts of type melanocyte) los<ty85b/ty85b> ZDB-PUB-970210-32
- bzj: (quality) bzj<m453> (AB) ZDB-PUB-060503-2; (quality) bzj<m527> (AB) ZDB-PUB-060503-2
- unm_m705: (curved ventral) unm_m705<m705> (AB) ZDB-PUB-970210-3
- plrg1: (truncated) plrg1<hi3174aTg/hi3174aTg> ZDB-PUB-040708-1
- foxj1b: (curved) TU + MO1-foxj1b ZDB-PUB-090319-5
- ttll3 (tubulin tyrosine ligase-like family, member 3): (curved) WT + MO1-ttll3 ZDB-PUB-090622-6
- hcn2b: (motor behavior increased process quality) hcn2b<una101/una101> ZDB-PUB-211116-12
- mbnl2: (kinked) WT + MO4-mbnl2 ZDB-PUB-110214-19; (decreased length) WT + MO4-mbnl2 ZDB-PUB-110214-19; (decreased length) WT + MO1-mbnl2 ZDB-PUB-110214-19; 5 more
- sonb: (shortened) WT + MO1-sonb ZDB-PUB-160823-8; (bent) WT + MO1-sonb ZDB-PUB-160823-8
- drc2: (curved ventral) AB + CRISPR1-drc2 + CRISPR2-drc2 + CRISPR3-drc2 ZDB-PUB-221220-6; (increased curvature) AB + CRISPR1-drc2 + CRISPR2-drc2 + CRISPR3-drc2 ZDB-PUB-221220-6
- taok2b (TAO kinase 2b): (shape) WT + MO1-taok2b ZDB-PUB-120510-20; (decreased length) WT + MO1-taok2b ZDB-PUB-120510-20
- rpl28: (bent) AB + MO1-rpl28 ZDB-PUB-061229-22
- rer1 (retention in endoplasmic reticulum sorting receptor 1): (curved ventral) AB + MO3-rer1 + MO5-tp53 ZDB-PUB-130403-6; (curved ventral) AB + MO2-rer1 ZDB-PUB-130403-6; (curved ventral) AB + MO1-rer1 + MO5-tp53 ZDB-PUB-130403-6
- f2r: (bent) AB + MO1-f2r ZDB-PUB-120807-40
- rab8a: (curved ventral) WT + MO2-rab8a ZDB-PUB-080331-1; (curved ventral) WT + MO1-rab8a ZDB-PUB-080331-1
- dock4a: (decreased length) TL + MO1-dock4a ZDB-PUB-080722-32; (decreased length) w25Tg + MO1-dock4a ZDB-PUB-080722-32
- crispld2: (curved) WT + MO3-crispld2 ZDB-PUB-120815-13; (shortened) WT + MO3-crispld2 ZDB-PUB-120815-13; (curved) WT + MO2-crispld2 ZDB-PUB-120815-13; 3 more
- eftud2: (curved dorsal) WT + MO2-eftud2 ZDB-PUB-191207-1
- uhi: (curved) uhi<m476/m476> (AB) ZDB-PUB-970210-18; (curved ventral) uhi<m172/m172> (AB) ZDB-PUB-970210-18; (quality) uhi<m172> (AB) ZDB-PUB-060503-2; 1 more
- wnt11f2: (decreased length) TU + MO2-wnt11f2 ZDB-PUB-080616-12
- blo: (quality) blo<tm289> ZDB-PUB-060503-2
- cdc25b: (segmentation arrested) cdc25b<cz319/cz319> ZDB-PUB-120928-30; (segmentation arrested) WT + MO1-cdc25b ZDB-PUB-120928-30; (segmentation arrested) WT + MO2-cdc25b ZDB-PUB-120928-30
- dag1: (muscle cell morphology) WT + MO1-dag1 ZDB-PUB-070212-37; (increased curvature) WT + MO1-dag1 ZDB-PUB-020708-4; (decreased length) y1Tg + MO1-dag1 ZDB-PUB-110921-31
- doc: (morphology) doc<tc233a/tc233a> ZDB-PUB-970210-9; (quality) doc<tt202/tt202> ZDB-PUB-060503-2; (quality) doc<tc233a/tc233a> ZDB-PUB-060503-2; 2 more
- jag1a: (increased curvature) AB + MO6-jag1a ZDB-PUB-230601-32; (increased curvature) AB + MO7-jag1a ZDB-PUB-230601-32
- yob: (aplastic) yob<ty44d/ty44d> ZDB-PUB-970210-33
- mpv17: (has fewer parts of type iridophore) mpv17<a9/a9> ZDB-PUB-190306-3
- pycr1b: (curved) WT + MO2-pycr1b ZDB-PUB-150414-9; (increased curvature) WT + MO1-pycr1b ZDB-PUB-090807-9
- unm_m177: (curved) unm_m177<m177> (AB) ZDB-PUB-060503-2; (curved ventral) unm_m177<m177> (AB) ZDB-PUB-970210-3
- nme3: (increased curvature) WT + MO2-nme3 ZDB-PUB-180817-1; (increased curvature) WT + MO1-nme3 ZDB-PUB-180817-1
- slc39a10 (solute carrier family 39 member 10): (curved) WT + MO1-slc39a10 + MO4-tp53 ZDB-PUB-160610-8; (bent) WT + MO1-slc39a10 + MO4-tp53 ZDB-PUB-160610-8
- kcnh1b: (kinked) AB/TU + MO1-kcnh1b ZDB-PUB-120830-39
- jnr: (curved) jnr<m304> (AB) ZDB-PUB-060503-2
- dyrk1b: (decreased length) WT + MO1-dyrk1b ZDB-PUB-091221-23
- chg: (bent) chg<m275/m275> (AB) ZDB-PUB-970210-10
- ednraa: (ventro-lateral region increased accumulation iridophore) ednraa<tj262/tj262> ZDB-PUB-970210-32; (ventro-lateral region increased accumulation melanocyte) ednraa<tv212/tv212> ZDB-PUB-970210-32; (ventro-lateral region increased accumulation melanocyte) ednraa<tj262/tj262> ZDB-PUB-970210-32; 1 more
- pes1: (curved) pes<hi2Tg/hi2Tg>; jh1Tg; jh2Tg ZDB-PUB-120809-10; (curved) pes<hi2Tg/hi2Tg> ZDB-PUB-120809-10
- dpf3: (curved dorsal) WT + MO1-dpf3 ZDB-PUB-080908-6
- klhl40a (kelch like family member 40a): (morphology) WT + MO1-klhl40a ZDB-PUB-130709-27
- chrdl2: (curved) WT + MO2-chrdl2 ZDB-PUB-100317-27; (truncated) WT + MO2-chrdl2 + MO4-tp53 ZDB-PUB-100317-27; (bent) WT + MO2-chrdl2 + MO4-tp53 ZDB-PUB-100317-27; 4 more
- amotl2a: (curved ventral) TU + MO1-amotl2a ZDB-PUB-120301-7; (decreased size) TU + MO1-amotl2a ZDB-PUB-120301-7
- tbxas1: (increased curvature) AB + MO1-tbxas1 ZDB-PUB-080309-14
- hoxb7a: (shortened) AB + MO1-hoxb7a ZDB-PUB-150108-5; (bent) AB + MO1-hoxb7a ZDB-PUB-150108-5
- tmem138: (kinked) AB + MO1-tmem138 ZDB-PUB-200522-20; (curved) AB + MO1-tmem138 ZDB-PUB-200522-20
- rad21a: (curved) WT + MO2-rad21a ZDB-PUB-141108-5; (apoptotic process increased occurrence) WT + MO2-rad21a ZDB-PUB-141108-5; (curved) rad21a<hi2529Tg> ZDB-PUB-141108-5
- tcn2: (increased curvature) tcn2<zf3057/zf3057> (AB/TU) ZDB-PUB-210705-6
- unm_tn222: (curved) unm_tn222<tn222> ZDB-PUB-060503-2
- dmxl2: (decreased length) dmxl2<t21192/t21192> ZDB-PUB-140513-29; (curved) WT + MO1-dmxl2 + MO1-tp53 ZDB-PUB-140513-29; (decreased length) WT + MO1-dmxl2 + MO1-tp53 ZDB-PUB-140513-29; 3 more
- dok7b: (decreased length) WT + MO2-dok7b ZDB-PUB-100223-5
- rp2 (RP2 activator of ARL3 GTPase): (curved) AB + MO4-rp2 ZDB-PUB-110207-17
- usp43a: (curled) AB + MO1-usp43a ZDB-PUB-100105-30
- rplp1: (bent) AB + MO1-rplp1 ZDB-PUB-140317-34
- dhrs9: (curved ventral) AB + MO1-dhrs9 ZDB-PUB-130309-4; (curved ventral) AB + MO2-dhrs9 ZDB-PUB-130309-4
- rrm2b: (morphology) AB + MO1-rrm2b ZDB-PUB-201002-63; (apoptotic process increased occurrence) AB + MO1-rrm2b ZDB-PUB-201002-63; (morphology) AB + MO2-rrm2b ZDB-PUB-201002-63
- usp16l: (curled) AB + MO1-usp16l ZDB-PUB-100105-30
- unm_tc280d: (curved) unm_tc280d<tc280d> ZDB-PUB-060503-2
- rpl35a: (bent) AB + MO1-rpl35a ZDB-PUB-140317-34; (bent) AB + MO1-rpl35a ZDB-PUB-061229-22
- ptenb: (curved dorsal) WT + MO2-ptenb ZDB-PUB-050930-12; (decreased length) AB/TU + MO2-ptenb ZDB-PUB-110518-6; (curved dorsal) WT + MO1-ptenb ZDB-PUB-050930-12; 1 more
- abrab (actin binding Rho activating protein b): (coiled) li1Tg + MO1-abrab ZDB-PUB-130905-7
- ap4s1: (curved) AB + MO2-ap4s1 ZDB-PUB-200403-194
- zmynd10: (curved ventral) zmynd10<ouc2012/ouc2012> ZDB-PUB-181114-25; (curved ventral) zmynd10<ouc2011/ouc2011> ZDB-PUB-210210-3; (curved ventral) zmynd10<ouc2011/ouc2011> ZDB-PUB-181114-25
- bmp4: (decreased length) WT + MO2-bmp4 ZDB-PUB-080306-31; (morphology) WT + MO2-bmp4 ZDB-PUB-080306-31; (morphology) WT + MO4-bmp4 ZDB-PUB-080306-31; 1 more
- rpl6: (bent) AB + MO1-rpl6 ZDB-PUB-061229-22
- ppp4ca: (shape) WT + MO5-ppp4ca ZDB-PUB-120510-20; (decreased length) WT + MO5-ppp4ca ZDB-PUB-120510-20
- yju2: (curved) yju2<zd1000/zd1000> (AB) ZDB-PUB-120907-18
- unm_m72: (curved ventral) unm_m72<m72> (AB) ZDB-PUB-970210-3; (curved) unm_m72<m72> (AB) ZDB-PUB-060503-2
- kdsr: (curved) la2Tg + MO1-kdsr ZDB-PUB-181127-53; (thrombocyte decreased amount) la2Tg + MO1-kdsr ZDB-PUB-181127-53
- smad5: (quality) smad5<dti216c/dti216c> (TU) ZDB-PUB-060503-2; (structure) smad5<ta206/ta206> ZDB-PUB-060503-2; (truncated) WT + MO3-smad5 ZDB-PUB-110316-14; 21 more
- szl: (quality) szl<tz209/tz209> ZDB-PUB-060503-2
- tcap: (curved ventral) AB + MO4-tcap ZDB-PUB-220405-19; (curved) WT + MO3-tcap ZDB-PUB-090819-2
- cdc14b: (curved ventral) WT + MO2-cdc14b ZDB-PUB-110103-5; (curved ventral) WT + MO3-cdc14b ZDB-PUB-110103-5; (curved ventral) WT + MO1-cdc14b ZDB-PUB-110103-5; 2 more
- mep1ba: (disorganized) WT + MO1-mep1ba ZDB-PUB-100126-17
- psen2: (melanocyte decreased amount) WT + MO2-psen2 ZDB-PUB-090706-9
- bmper: (wholly dorsalized) WT + MO4-bmper ZDB-PUB-070711-43; (wholly dorsalized) WT + MO3-bmper ZDB-PUB-070711-43
- cdk20: (increased curvature) WT + MO1-cdk20 ZDB-PUB-100223-34; (increased curvature) WT + MO2-cdk20 ZDB-PUB-100223-34
- unm_tv53: (curved) unm_tv53<tv53> ZDB-PUB-060503-2
- cnga2a: (curved) WT + MO1-cnga2a ZDB-PUB-161203-11; (curved) WT + MO2-cnga2a ZDB-PUB-161203-11
- exosc5: (increased curvature) EKW + CRISPR1-exosc5 ZDB-PUB-200805-1; (decreased length) EKW + CRISPR1-exosc5 ZDB-PUB-200805-1; (decreased length) ku20Tg + CRISPR1-exosc5 ZDB-PUB-200805-1
- usp28: (curled) AB + MO1-usp28 ZDB-PUB-100105-30
- suv39h1a: (curved ventral) WT + MO1-suv39h1a ZDB-PUB-061222-14
- brd2a (bromodomain containing 2a): (morphology) AB + MO4-brd2a ZDB-PUB-170528-4; (morphology) AB + MO3-brd2a ZDB-PUB-170528-4
- wls: (curved ventral) WT + MO1-wls ZDB-PUB-100726-22; (curved lateral) WT + MO1-wls ZDB-PUB-100726-22; (curved lateral) WT + MO2-wls ZDB-PUB-100726-22; 1 more
- stab2: (decreased amount) stab2<ibl2/ibl2> ZDB-PUB-180111-10
- asphd1: (shape) WT + MO1-asphd1 ZDB-PUB-120510-20; (decreased length) WT + MO1-asphd1 ZDB-PUB-120510-20
- ypel3: (decreased length) WT + MO1-ypel3 ZDB-PUB-120510-20; (shape) WT + MO1-ypel3 ZDB-PUB-120510-20
- lgi1a (leucine rich glioma inactivated 1a): (curved) TU + MO2-lgi1a ZDB-PUB-100910-37
- mfn2 (mitofusin 2): (increased curvature) WT + MO1-mfn2 ZDB-PUB-101027-4
- tbcd: (increased thickness) WT + MO1-tbcd ZDB-PUB-161105-25; (shortened) WT + MO1-tbcd ZDB-PUB-161105-25
- rps15: (morphology) AB + MO1-rps15 ZDB-PUB-061229-22
- sox19b: (absent) AB + MO6-sox19b ZDB-PUB-110511-8; (decreased length) AB + MO6-sox19b ZDB-PUB-110511-8; (kinked) AB + MO6-sox19b ZDB-PUB-110511-8
- cav1: (curved ventral) WT + MO3-cav1 ZDB-PUB-070625-10; (decreased length) AB + MO4-tp53 + MO6-cav1 ZDB-PUB-100511-22; (curved ventral) WT + MO1-cav1 ZDB-PUB-070625-10; 3 more
- unm_m577: (curved ventral) unm_m577<m577> (AB) ZDB-PUB-970210-3
- gdf6a: (kinked) AB + MO1-gdf6a + MO4-tp53 ZDB-PUB-090112-12; (kinked) AB + MO4-tp53 + MO5-gdf6a ZDB-PUB-090112-12
- gmppb: (bent) WT + MO1-gmppb ZDB-PUB-130709-76
- ccdc78 (coiled-coil domain containing 78): (bent) AB + MO1-ccdc78 ZDB-PUB-120724-21
- dnaaf1: (curved ventral) dnaaf1<tm317b/tm317b> ZDB-PUB-080124-12; (curved) dnaaf1<tm317b> ZDB-PUB-060503-2
- gli2a: (curved ventral) gli2a<ty17a/ty17a> ZDB-PUB-970210-11; (curved ventral) gli2a<ty119/ty119> ZDB-PUB-110110-19; (curved) gli2a<ty119/ty119> ZDB-PUB-970210-13; 1 more
- ccn2a (cellular communication network factor 2a): (shape) WT + MO2-ccn2a ZDB-PUB-060906-26; (structure) WT + MO1-ccn2a ZDB-PUB-060906-26; (decreased length) WT + MO2-ccn2a ZDB-PUB-060906-26; 3 more
- cpt1aa: (increased curvature) AB + MO1-cpt1aa ZDB-PUB-230505-43
- her: (movement quality) her<ts299c/ts299c> ZDB-PUB-970210-34
- unm_tc320a: (curved) unm_tc320a<tc320a> ZDB-PUB-060503-2
- smarca4a: (curved lateral) smarca4a<a8/a8> (AB) ZDB-PUB-000505-15; (curved dorsal) smarca4a<a50/a50> (AB) ZDB-PUB-000505-15; (curved lateral) smarca4a<a50/a50> (AB) ZDB-PUB-000505-15; 1 more
- mars1: (curved) WT + MO1-mars1 ZDB-PUB-140404-13
- unm_tc234c: (curved) unm_tc234c<tc234c> ZDB-PUB-060503-2
- ca10a: (curved) AB/TL + MO1-ca10a ZDB-PUB-150729-2
- lrsam1: (curved) TL + MO2-lrsam1 ZDB-PUB-111027-44; (curved) TL + MO1-lrsam1 ZDB-PUB-111027-44
- dcn: (decreased length) WT + MO2-dcn ZDB-PUB-090217-33; (decreased length) WT + MO1-dcn ZDB-PUB-090217-33; (decreased length) WT + MO1-dcn + MO4-tp53 ZDB-PUB-090217-33
- mkxa: (curved dorsal) WT + MO2-mkxa ZDB-PUB-091221-25
- med10: (increased amount) WT + MO1-med10 ZDB-PUB-070122-23; (decreased length) WT + MO1-med10 ZDB-PUB-070122-23
- sfpq: (kinked) sfpq<kg41/kg41> ZDB-PUB-170411-8; (immobile) sfpq<kg41/kg41> ZDB-PUB-170411-8; (curved) WT + MO1-sfpq ZDB-PUB-070330-42; 1 more
- llgl2: (curved ventral) AB/TU + MO3-llgl2 ZDB-PUB-130403-12; (curved ventral) AB/TU + MO1-llgl2 ZDB-PUB-130403-12
- traf6: (vertebra deformed) traf6<umu8/umu8> ZDB-PUB-190703-2; (malformed) traf6<umu8/umu8> ZDB-PUB-190703-2
- cemip2: (increased accumulation blood) cemip2<hu4800/hu4800> (AB/TL) ZDB-PUB-110914-5; (increased accumulation blood) cemip2<hu5935/hu5935> (AB/TL) ZDB-PUB-110914-5
- nbl1: (increased curvature) WT + MO2-nbl1 ZDB-PUB-090330-11
- sulf1: (edematous) s844Tg; sd2Tg + MO3-sulf1 ZDB-PUB-130904-17
- unm_tg310a: (curved) unm_tg310a<tg310a> ZDB-PUB-060503-2; (curved dorsal) unm_tg310a<tg310a/tg310a> ZDB-PUB-970210-11
- clasp1b (cytoplasmic linker associated protein 1b): (quality) clasp1b<hi2820Tg> ZDB-PUB-060503-2
- mrb: (curved) mrb<m305> (AB) ZDB-PUB-060503-2
- trim71: (malformed) WT + MO1-trim71 ZDB-PUB-071001-6; (sigmoid) WT + MO1-trim71 ZDB-PUB-071001-6
- usp25: (necrotic) WT + MO1-usp25 ZDB-PUB-100105-30
- npnta: (intersegmental vessel decreased length) npnta<ari3/ari3>; ci1Tg (AB) ZDB-PUB-250124-3; (intersegmental vessel decreased length) y1Tg + MO2-npnta (AB) ZDB-PUB-250124-3
- ssr4: (curved) WT + MO1-ssr4 ZDB-PUB-070122-38
- unm_m742: (curved ventral) unm_m742<m742> (AB) ZDB-PUB-970210-3
- unm_m542: (curved ventral) unm_m542<m542> (AB) ZDB-PUB-970210-3
- mynn: (curved) mynn<ioz054Gt/ioz054Gt> ZDB-PUB-220622-19
- unm_tft91: (decreased size) unm_tft91<tft91/tft91> (AB) ZDB-PUB-110119-23
- cep104: (curved) AB + MO1-cep104 ZDB-PUB-190815-7; (curved) AB + MO2-cep104 ZDB-PUB-190815-7; (curved) AB + MO1-cep104 + MO2-cep104 ZDB-PUB-190815-7
- mafbb: (nucleate erythrocyte decreased amount) mafbb<zf3556/zf3556> (AB) ZDB-PUB-210407-42; (neutrophil increased amount) mafbb<zf3556/zf3556> (AB) ZDB-PUB-210407-42; (macrophage increased amount) mafbb<zf3556/zf3556> (AB) ZDB-PUB-210407-42; 2 more
- msi1b: (decreased length) RW + MO2-msi1b ZDB-PUB-120326-17; (decreased length) RW + MO1-msi1b ZDB-PUB-120326-17
- lrrk2: (cell death increased occurrence) AB + MO3-lrrk2 ZDB-PUB-160608-2; (bent) AB + MO3-lrrk2 ZDB-PUB-160608-2; (bent) AB + MO3-lrrk2 + MO4-tp53 ZDB-PUB-160608-2; 2 more
- tekt3: (curved) WT + MO2-tekt3 ZDB-PUB-161203-11; (curved) WT + MO1-tekt3 ZDB-PUB-161203-11
- cpsf1 (cleavage and polyadenylation specific factor 1): (iridophore decreased amount) cpsf1<zdfI8a12/zdfI8a12> (AB) ZDB-PUB-110221-22; (quality) cpsf1<hi2675Tg> ZDB-PUB-060503-2; (iridophore decreased amount) cpsf1<zdfI8a12/+>; cpsf1<hi2675Tg/+> ZDB-PUB-110221-22
- ruvbl2: (curved ventral) ruvbl2<hi2394Tg/hi2394Tg> ZDB-PUB-130726-12; (curved ventral) ruvbl2<hi2394Tg/hi2394Tg> (AB/TU) ZDB-PUB-171109-10; (curved ventral) WT + MO1-ruvbl2 ZDB-PUB-130726-12
- pagr1: (shape) WT + MO1-pagr1 ZDB-PUB-120510-20; (decreased length) WT + MO1-pagr1 ZDB-PUB-120510-20
- dnaaf19: (curved) dnaaf19<tn222a/tn222a> ZDB-PUB-060503-2; (curved ventral) dnaaf19<tn222a/tn222a> ZDB-PUB-970210-11
- otud4: (curled) AB + MO1-otud4 ZDB-PUB-100105-30

Phenotype: post-vent region
Organism subdivision which is the part of the body posterior to the vent which includes the anal and caudal fins.
Identifier: ZFA:0001117
Parent terms: is a anatomical entity; is a organism subdivision
Child terms with annotated genes: caudal peduncle (1); caudal fin (366); anal fin (42); post-vent vasculature (410)
